Phenotype: Small forehead
Species: Homo sapiens
Database: Human Phenotype Ontology gene annotations
Description: The presence of a forehead that is abnormally small.
Identifier: HP:0000350
Synonyms: Decreased size of forehead; Decreased size of frontal region of face
Parent terms: is a Abnormal forehead morphology

Genes with this phenotype in their diseases (18):
- TFAP2A (transcription factor AP-2 alpha): branchiooculofacial syndrome (OMIM:113620)
- NAA20 (N-alpha-acetyltransferase 20, NatB catalytic subunit): intellectual developmental disorder, autosomal recessive 73 (OMIM:619717, 1/5)
- IFT57 (intraflagellar transport 57): orofaciodigital syndrome 18 (OMIM:617927)
- KLHL20 (kelch like family member 20): neurodevelopmental disorder with early-onset seizures, facial dysmorphism, and behavioral abnormalities (OMIM:621390, 1/14)
- NDE1 (nudE neurodevelopment protein 1): Lissencephaly syndrome, Norman-Roberts type (ORPHA:89844, frequent)
- PIGN (phosphatidylinositol glycan anchor biosynthesis class N): Multiple congenital anomalies-hypotonia-seizures syndrome (ORPHA:280633, occasional)
- KATNB1 (katanin regulatory subunit B1): Lissencephaly syndrome, Norman-Roberts type (ORPHA:89844, frequent)
- NGLY1 (N-glycanase 1): congenital disorder of deglycosylation 1 (OMIM:615273, 1/4)
- CDK5 (cyclin dependent kinase 5): lissencephaly 7 with cerebellar hypoplasia (OMIM:616342, 10/10)
- SNX14 (sorting nexin 14): Intellectual disability-coarse face-macrocephaly-cerebellar hypotrophy syndrome (ORPHA:397709, occasional)
- KDM5C (lysine demethylase 5C): intellectual developmental disorder, X-linked, syndromic, Claes-Jensen type (OMIM:300534, 1/20)
- WSB2 (WD repeat and SOCS box containing 2): Luo-Agrawal neurodevelopmental syndrome (OMIM:621552, 1/1)
- BCKDK (branched chain keto acid dehydrogenase kinase): branched-chain keto acid dehydrogenase kinase deficiency (OMIM:614923, 3/21)
- MAB21L1 (mab-21 like 1): Cerebello-oculo-facio-genital syndrome (ORPHA:495875, very frequent)
- ATP6V1E1 (ATPase H+ transporting V1 subunit E1): autosomal recessive cutis laxa type 2C (OMIM:617402, 6/6)
- INTS11 (integrator complex subunit 11): neurodevelopmental disorder with motor and language delay, ocular defects, and brain abnormalities (OMIM:620428, 1/1)
- RELN (reelin): Lissencephaly syndrome, Norman-Roberts type (ORPHA:89844, frequent)
- DMXL2 (Dmx like 2): developmental and epileptic encephalopathy, 81 (OMIM:618663, 4/6)
